# Malignant neoplasm of vulva

Organism: Homo sapiens
Source: DisGeNET, all sources
Class: Neoplastic Process

Score 0.1 to 0.3 (1):
TP53

Score below 0.1, mostly text-mined (48):
CDKN2A, LINC01191, EGFR, PTGS2, SMUG1, CD274, FBXW7, H3P10, ABO, CA9, CASP3, CCNB1, CDK1, CHEK1, CYP2D6, FOLH1, GNB3, GSTM1, GSTM2, HBG2, IL1A, IL1B, IL1RN, IL2, KIT,
KRT19, LTA, NOS3, PTEN, ROCK1, RPE65, TERT, THBS1, SEC62, TNF, CRISP2, UVRAG, WRN, TP63, CD83, CKAP4, PDXP, SPZ1, PLXDC2, PRSS55, MIR17, MIR223, MIR3147

UMLS: C0375071
